Curated Gene Ontology annotations of one organism
Evidence codes: EXP inferred from experiment; IDA direct assay; ISS sequence or structural similarity

endoplasmic reticulum membrane (cellular component, GO:0005789)
- ALG5E (Dolichyl-phosphate beta-glucosyltransferase ALG5E): located in, ISS
- ALG5A (Dolichyl-phosphate beta-glucosyltransferase ALG5A): located in, ISS
- ALG5B (Dolichyl-phosphate beta-glucosyltransferase ALG5B): located in, ISS
- ALG5C (Dolichyl-phosphate beta-glucosyltransferase ALG5C): located in, ISS
- ALG5D (Dolichyl-phosphate beta-glucosyltransferase ALG5D): located in, ISS

dolichyl-phosphate beta-glucosyltransferase activity (molecular function, GO:0004581)
- ALG5E: enables, EXP PMID:18552282
- ALG5A: enables, EXP PMID:18552282
- ALG5B: enables, EXP PMID:18552282
- ALG5C: enables, EXP PMID:18552282
- ALG5D: enables, EXP PMID:18552282

sucrose alpha-glucosidase activity (molecular function, GO:0004575)
- TVAG_254130 (beta-fructofuranosidase): enables, IDA PMID:24972630

Organism: Trichomonas vaginalis G3
